# MRVI1

Organism: Homo sapiens
Source: miEAA, miRTarBase mature

microRNAs (29):
- hsa-miR-1252-3p
- hsa-miR-1253
- hsa-miR-138-1-3p
- hsa-miR-155-3p
- hsa-miR-3124-3p
- hsa-miR-3150b-3p
- hsa-miR-3163
- hsa-miR-3182
- hsa-miR-3612
- hsa-miR-3662
- hsa-miR-3682-5p
- hsa-miR-3685
- hsa-miR-3686
- hsa-miR-384
- hsa-miR-4251
- hsa-miR-4303
- hsa-miR-4329
- hsa-miR-4689
- hsa-miR-4695-5p
- hsa-miR-4784
- hsa-miR-604
- hsa-miR-647
- hsa-miR-650
- hsa-miR-6761-5p
- hsa-miR-6762-3p
- hsa-miR-6770-5p
- hsa-miR-6842-3p
- hsa-miR-6858-5p
- hsa-miR-6882-3p
